# mRNA (2'-O-methyladenosine-N6-)-methyltransferase activity

Organism: Danio rerio
Source: Gene Ontology annotations
Aspect: molecular function
Evidence codes: IDA direct assay; IEA electronic annotation; IMP mutant phenotype

Catalysis of the reaction: S-adenosyl-L-methionine + m(7)G(5')pppAm = S-adenosyl-L-homocysteine + m(7)G(5')pppm(6)Am.

Genes annotated directly (2):
- pcif1 (phosphorylated CTD interacting factor 1): enables, IDA PMID:30467178; IEA
- mettl3 (methyltransferase like 3): enables, IMP PMID:29196300

Identifier: GO:0016422
Parent terms: is a mRNA methyltransferase activity
